# normal growth on formaldehyde

Organism: Schizosaccharomyces pombe
Source: PomBase single-locus phenotype annotations

A phenotype in which vegetative cell population growth is normal (i.e. indistinguishable from wild type) in a medium containing formaldehyde.

Genes whose perturbation gives this phenotype (8):
- atd2 (aldehyde dehydrogenase): atd2delta (deletion, cell growth assay) PMID:32034465
- atd3 (betaine-aldehyde dehydrogenase Atd3): atd3delta (deletion, cell growth assay) PMID:32034465
- chl1 (ATP-dependent DNA helicase Chl1): chl1delta (deletion, cell growth assay) PMID:32034465
- fmd2 (glutathione-dependent formaldehyde dehydrogenase): fmd2delta (deletion, cell growth assay) PMID:32034465
- fmd3 (glutathione-dependent formaldehyde dehydrogenase): fmd3delta (deletion, cell growth assay) PMID:32034465
- fml1 (ATP-dependent 3' to 5' DNA helicase): fml1delta (deletion, cell growth assay) PMID:32034465
- wss1 (DNA repair WLM domain metallopeptidase Wss1): wss1delta (deletion, cell growth assay) PMID:32034465
- wss2 (ubiquitin/metalloprotease fusion protein): wss2delta (deletion, cell growth assay) PMID:32034465

Identifier: FYPO:0007331
Synonyms: normal cell population growth in presence of formaldehyde; normal cell population growth on formaldehyde; normal vegetative cell population growth on formaldehyde
Parent terms: is a normal vegetative cell population growth
